# astrocyte

Organism: Homo sapiens
Source: TISSUES (Jensen lab), knowledge channel; confidence from 1 to 5
Aspect: BrendaTissueOBO

A star-shaped cell, especially a neuroglial cell of nervous tissue.

Genes annotated directly: confidence 4, UniProtKB-RC (26):
- PKM (pyruvate kinase M1/2)
- NEMF (nuclear export mediator factor)
- ATP6V0A2 (ATPase H+ transporting V0 subunit a2)
- FRMD5 (FERM domain containing 5)
- ZGRF1 (zinc finger GRF-type containing 1)
- ATG16L2 (autophagy related 16 like 2)
- HOOK3 (hook microtubule tethering protein 3)
- CHRDL1 (chordin like 1)
- CXCL11 (C-X-C motif chemokine ligand 11)
- SNAP47 (synaptosome associated protein 47)
- MACIR (macrophage immunometabolism regulator)
- DNM2 (dynamin 2)
- CD164 (CD164 molecule)
- SACS (sacsin molecular chaperone)
- TXNRD1 (thioredoxin reductase 1)
- MTDH (metadherin)
- ZNF660 (zinc finger protein 660)
- AHNAK2 (AHNAK nucleoprotein 2)
- TRIM34 (tripartite motif containing 34)
- APOBEC3H (apolipoprotein B mRNA editing enzyme catalytic subunit 3H)
- TRIM6 (tripartite motif containing 6)
- CXCR3 (C-X-C motif chemokine receptor 3)
- KIAA1549L (KIAA1549 like)
- PGM1 (phosphoglucomutase 1)
- CSNK1G3 (casein kinase 1 gamma 3)
- ASCC1 (activating signal cointegrator 1 complex subunit 1)

Identifier: BTO:0000099
Parent terms: is a macroglia; part of astroglial cell
